# nuclear pore nuclear basket (GO:0044615)

Organism: Homo sapiens
Source: miEAA, GO Annotations indirect mature

microRNAs (191):
hsa-miR-508-5p, hsa-miR-6132, hsa-miR-3978, hsa-miR-30a-3p, hsa-miR-216b-5p, hsa-miR-28-5p, hsa-miR-20b-5p, hsa-miR-3671, hsa-miR-539-5p, hsa-miR-188-3p, hsa-miR-642b-3p, hsa-miR-4314, hsa-miR-4504, hsa-miR-6500-3p, hsa-miR-5007-5p, hsa-miR-6888-5p, hsa-miR-505-5p, hsa-miR-1200, hsa-miR-6887-3p, hsa-miR-6508-5p, hsa-miR-129-1-3p, hsa-miR-664b-3p, hsa-miR-520g-3p, hsa-miR-6721-5p, hsa-miR-125b-5p,
hsa-miR-3187-3p, hsa-miR-4712-5p, hsa-miR-326, hsa-miR-1470, hsa-miR-514a-5p, hsa-miR-93-5p, hsa-miR-3977, hsa-miR-4328, hsa-miR-6511b-5p, hsa-miR-4465, hsa-miR-1184, hsa-miR-3074-5p, hsa-miR-4270, hsa-miR-3156-3p, hsa-miR-7152-5p, hsa-miR-612, hsa-miR-770-5p, hsa-miR-5680, hsa-miR-551b-5p, hsa-miR-1205, hsa-miR-4439, hsa-miR-26b-5p, hsa-miR-548u, hsa-miR-106b-3p, hsa-let-7g-5p,
hsa-miR-8081, hsa-miR-192-5p, hsa-miR-370-5p, hsa-miR-1260a, hsa-let-7e-5p, hsa-miR-4769-3p, hsa-miR-6817-5p, hsa-miR-423-3p, hsa-miR-708-5p, hsa-miR-4760-3p, hsa-miR-6795-3p, hsa-miR-224-5p, hsa-miR-5696, hsa-miR-17-3p, hsa-miR-378a-5p, hsa-miR-3136-5p, hsa-miR-6826-3p, hsa-miR-421, hsa-miR-204-3p, hsa-miR-652-3p, hsa-miR-920, hsa-miR-16-5p, hsa-miR-4722-3p, hsa-miR-33a-3p, hsa-miR-1285-3p,
hsa-miR-6090, hsa-miR-375-3p, hsa-miR-3651, hsa-miR-1180-3p, hsa-miR-378g, hsa-miR-1-3p, hsa-miR-4529-5p, hsa-let-7b-5p, hsa-miR-944, hsa-miR-548c-3p, hsa-miR-4261, hsa-miR-4524b-3p, hsa-miR-186-5p, hsa-miR-542-3p, hsa-miR-5591-5p, hsa-miR-6754-5p, hsa-miR-663b, hsa-miR-218-5p, hsa-miR-8067, hsa-miR-6727-3p, hsa-miR-6827-5p, hsa-miR-6506-5p, hsa-miR-330-5p, hsa-miR-552-3p, hsa-miR-376a-3p,
hsa-miR-3934-5p, hsa-miR-6884-5p, hsa-miR-1260b, hsa-miR-664a-3p, hsa-miR-125a-3p, hsa-miR-6726-5p, hsa-miR-6722-3p, hsa-miR-1909-3p, hsa-miR-3200-3p, hsa-miR-374b-5p, hsa-miR-18b-3p, hsa-miR-215-5p, hsa-miR-1297, hsa-miR-3158-5p, hsa-miR-3663-3p, hsa-miR-4667-3p, hsa-miR-17-5p, hsa-miR-5003-5p, hsa-miR-615-3p, hsa-miR-3124-3p, hsa-miR-4696, hsa-miR-23a-3p, hsa-miR-485-5p, hsa-miR-1226-3p, hsa-miR-376b-3p,
hsa-miR-6860, hsa-miR-222-3p, hsa-miR-18a-3p, hsa-let-7a-5p, hsa-miR-153-5p, hsa-miR-520h, hsa-miR-4324, hsa-miR-4646-5p, hsa-miR-4717-3p, hsa-miR-6894-3p, hsa-miR-205-3p, hsa-miR-5692c, hsa-miR-98-5p, hsa-miR-4687-5p, hsa-miR-7161-5p, hsa-miR-6811-5p, hsa-miR-34a-5p, hsa-miR-3925-3p, hsa-miR-6868-3p, hsa-miR-21-3p, hsa-miR-4441, hsa-miR-6836-5p, hsa-miR-642a-3p, hsa-miR-7108-5p, hsa-miR-129-2-3p,
hsa-miR-5591-3p, hsa-miR-122b-3p, hsa-miR-943, hsa-miR-4311, hsa-miR-6779-3p, hsa-miR-4501, hsa-miR-369-3p, hsa-miR-6514-3p, hsa-miR-644a, hsa-miR-3187-5p, hsa-miR-106b-5p, hsa-miR-7703, hsa-miR-3973, hsa-miR-4793-3p, hsa-miR-744-5p, hsa-miR-4477a, hsa-miR-4486, hsa-miR-579-3p, hsa-miR-619-5p, hsa-miR-20a-5p, hsa-miR-3192-5p, hsa-miR-6507-3p, hsa-miR-4738-3p, hsa-miR-5692b, hsa-miR-92a-3p,
hsa-miR-3140-5p, hsa-miR-1279, hsa-miR-4307, hsa-miR-519d-3p, hsa-miR-668-3p, hsa-miR-374a-5p, hsa-miR-8087, hsa-miR-4300, hsa-miR-5189-5p, hsa-miR-26a-5p, hsa-miR-30e-3p, hsa-miR-30d-3p, hsa-miR-484, hsa-miR-149-5p, hsa-miR-4726-3p, hsa-miR-330-3p
